regulation of heterochromatin formation (GO:0031445)
Homo sapiens, miEAA, GO Annotations indirect mature

microRNAs (4):
- hsa-let-7b-5p
- hsa-miR-373-3p
- hsa-miR-375-3p
- hsa-miR-98-5p
